# monocarboxylic acid metabolic process (GO:0032787)

Organism: Caenorhabditis elegans
Source: WormEnrichr library GO Biological Process 2018
Set type: genes annotated to a Gene Ontology biological process

Genes (21):
- acl-6 (Phospholipid/glycerol acyltransferase domain-containing protein;putative glycerol-3-phosphate acyltransferase, mitochondrial)
- acl-7 (Phospholipid/glycerol acyltransferase domain-containing protein)
- acs-2 (Medium-chain acyl-CoA ligase ACSF2, mitochondrial)
- C31H5.6 (BAAT/Acyl-CoA thioester hydrolase C-terminal domain-containing protein;BAAT/acyl-CoA thioester hydrolase protein)
- cpt-1 (carnitine O-palmitoyltransferase)
- cpt-3 (Choline/carnitine acyltransferase domain-containing protein)
- cpt-4 (Choline/carnitine acyltransferase domain-containing protein)
- cpt-5 (Choline/carnitine acyltransferase domain-containing protein)
- cpt-6 (Choline/carnitine acyltransferase domain-containing protein)
- fath-1 (Fatty acid 2-hydroxylase)
- K05B2.4 (Acyl-coenzyme A thioesterase 1-like)
- kynu-1 (Kynureninase)
- mecr-1 (Enoyl-)
- mecr-2 (Enoyl-)
- men-1 (Malic enzyme)
- pck-1 (Phosphoenolpyruvate carboxykinase)
- pck-2 (Phosphoenolpyruvate carboxykinase)
- pck-3 (phosphoenolpyruvate carboxykinase (GTP))
- T05E7.1 (BAAT_C domain-containing protein)
- W03D8.8 (BAAT/acyl-CoA thioester hydrolase protein)
- W03F9.4 (Choline/carnitine acyltransferase domain-containing protein)
